Organism: Danio rerio
Source: FishEnrichr library Phenotype GeneRIF Predicted zscore
Set type: genes predicted for the term from their co-expression with genes already linked to it

Genes (110):
tcf7 tdgf1 chd7 med24 apela mtrex asb11 snai1a vgll4l nipblb aurka ddx39ab elavl1a gsc pwp2h prim1 kri1 dtl vrtn racgap1 sox3 wdr36 tbxta ctcf gspt1l
porcnl sp1 bms1 noto med27 prmt6 nucleolin pou5f3 cdc25b sall4 fbl cdkn1bb etv4 unga rad21a snu13b cdh1 mych smarca4a ssrp1a ror2 irx7 chrd akap12b tp53
cxcr4a metap2b elavl2 uhrf1 mapk14a her7 gdf3 actl6a mttp nanog ca15b brd2a rac1a wnt8a sae1 wdr43 nusap1 id1 ddx27 aspm cdt1 esco2 rbmx dvl2 ttk
cfdp1 etv5b gja5b stm fzd7b gna13b lft1 her1 tnpo2a tcf3a slc43a1a ezh2 dkc1 alcamb tbx16 tsen54 cnot8 ruvbl2 bmp7a ncaph ncapd2 cyp26a1 vox pnn rarab
grhl3 hcfc1a her5 vangl2 cdc6 ccnd1 sox11b has2 cdk2 hdac1

Gene set: RNA catabolic process
